Organism: Homo sapiens
Source: Harmonizome dataset HuGE Navigator Gene-Phenotype Associations
Set type: phenotype
Association: gene-phenotype associations by automated GWAS curation
Measurement: genetic association by text-mining

Genes (32):
SERPINE1 DSP DSC2 ADRB2 CALM1 MYBPC3 TNNI3 ACTC1 KCNQ1 MYH7 SCN1B MT-TD SCN4B PKP2 KCNH2 FBN1 MYL3 MYL2 IL6 TPM1 SCN3B ACE SCN2B RYR2 CASQ2
ADRB1 DSG2 GNB3 TTN SCN5A KCNJ2 TNNT2

Gene set: Tachycardia, Ventricular
